Organism: Homo sapiens
Source: Probes & Drugs

Targets (4):
- OPRD1 (opioid receptor delta 1): cellular pActivity 5.99
- OPRK1 (opioid receptor kappa 1): cellular pActivity 7.3
- OPRL1 (opioid related nociceptin receptor 1): cellular pActivity 8.46
- OPRM1 (opioid receptor mu 1): cellular pActivity 7.13

Compound: Spiroorphine
